# PMC8266679-41388 2021 1887 MOESM5 ESM.xlsx-1-Lisa For siSIM2 Down-Regulated Genes In DHT Conditions Without An Androgen-Regulation

Organism: Homo sapiens
Source: Enrichr library Rummagene signatures
Set type: gene sets mined from supplementary tables of open-access papers
Resource: https://rummagene.com/

Labelled down (1143):
ADNP, ADNP2, AEBP2, AFF1, AFF4, AGO1, AGO2, AHCTF1, AHR, ALKBH3, ALX4, APOBEC3B, APOBEC3D, APOBEC3F, APOBEC3G, APOBEC3H, AR, ARID1A, ARID1B, ARID2, ARID3A, ARID3B, ARNT, ARNT2, ARRB1,
ASCL1, ASCL2, ASH1L, ASH2L, ASXL1, ATF1, ATF2, ATF3, ATF4, ATF5, ATF6, ATF7, ATF7IP, ATOH1, ATRX, AUTS2, BACH1, BACH2, BAHD1, BANF1, BANP, BARHL1, BARX1, BARX2, BATF,
BATF3, BBX, BCAT1, BCL11A, BCL11B, BCL3, BCL6, BCLAF1, BCOR, BDP1, BHLHE40, BHLHE41, BMAL1, BMAL2, BMI1, BORCS8-MEF2B, BPTF, BRCA1, BRD1, BRD2, BRD3, BRD4, BRD7, BRD9, BRF1,
BRF2, BRPF3, BTAF1, BTF3, CALU, CAMTA1, CAMTA2, CARM1, CASP8AP2, CASZ1, CAVIN1, CBFA2T2, CBFA2T3, CBFB, CBX1, CBX2, CBX3, CBX4, CBX5, CBX6, CBX7, CBX8, CCND2, CCNT1, CCNT2,
CCR5, CD34, CD59, CD74, CDC5L, CDCA2, CDK12, CDK2, CDK6, CDK7, CDK8, CDK9, CDKN1B, CDX1, CDX2, CEBPA, CEBPB, CEBPD, CEBPE, CEBPG, CEBPZ, CENPC, CENPT, CGGBP1, CHAMP1,
CHAT, CHD1, CHD2, CHD3, CHD4, CHD5, CHD7, CHD8, CHRM2, CIC, CIITA, CLOCK, CNOT3, COIL, COMMD3-BMI1, COPS2, CREB1, CREB3, CREB3L1, CREB3L2, CREB3L4, CREBBP, CREBL2, CREM, CRY1,
CSDE1, CSNK2A1, CSNK2A3, CTBP1, CTBP2, CTCF, CTCFL, CTNNB1, CTRL, CUX1, DAXX, DBP, DCP1A, DDIT3, DDX11, DDX11L8, DDX12P, DDX20, DDX21, DDX5, DEAF1, DEK, DICER1, DIDO1, DKK1,
DLX1, DLX2, DLX4, DLX6, DMRT1, DMRT2, DNMT1, DNMT3A, DNMT3B, DOT1L, DPF1, DPF2, DPPA2, DR1, DRAP1, DROSHA, DYRK1A, E2F1, E2F2, E2F3, E2F4, E2F5, E2F6, E2F7, E2F8,
EBF1, EBF3, EBNA1BP2, EED, EGFR, EGLN2, EGR1, EGR2, EGR3, EHF, EHMT2, ELF1, ELF2, ELF3, ELF4, ELF5, ELK1, ELK3, ELK4, ELL, ELL2, EMSY, EMX1, EOMES, EP400,
EPAS1, EPC1, EPO, EPOP, ERCC2, ERCC3, ERCC6, ERF, ERG, ESCO2, ESR1, ESRRA, ETS1, ETS2, ETV1, ETV4, ETV5, ETV6, EVX1, EWSR1, EZH1, EZH2, F2RL1, FANCD2, FERD3L,
FEV, FEZF1, FLI1, FOS, FOSL1, FOSL2, FOXA1, FOXA2, FOXC1, FOXD2, FOXD3, FOXF1, FOXF2, FOXG1, FOXH1, FOXJ2, FOXK1, FOXK2, FOXM1, FOXO1, FOXO3, FOXO4, FOXP1, FOXP2, FOXP3,
FOXQ1, FOXR2, FUS, GABPA, GAPDH, GATA1, GATA2, GATA3, GATA4, GATA6, GATAD1, GATAD2B, GCG, GCSAM, GFI1B, GLI1, GLI2, GLI3, GLIS1, GLIS2, GLIS3, GLYR1, GMEB1, GMEB2, GPS2,
GREB1, GRHL1, GRHL2, GRHL3, GTF2A2, GTF2B, GTF2E2, GTF2F1, GTF2I, GTF3A, GTF3C1, GTF3C2, GUCY1B1, GZF1, H1-5, H2AX, H2AZ1, H3-3A, H3-5, HAND1, HAP1, HBP1, HCFC1, HDAC1, HDAC2,
HDAC3, HDAC4, HDAC6, HDAC8, HDGF, HECTD1, HES1, HES2, HES5, HES7, HESX1, HEXIM1, HEY1, HEYL, HHEX, HIC1, HIC2, HIF1A, HINFP, HIRA, HIVEP1, HIVEP3, HJURP, HLF, HLTF,
HMBOX1, HMG20A, HMGA1, HMGN1, HMGN3, HNF1A, HNF1B, HNF4A, HNF4G, HNRNPL, HNRNPLL, HOXA1, HOXA10, HOXA11, HOXA13, HOXA2, HOXA4, HOXA5, HOXA6, HOXA7, HOXA9, HOXB1, HOXB13, HOXB2, HOXB4,
HOXB5, HOXB6, HOXB7, HOXB8, HOXC11, HOXC13, HOXC6, HOXC8, HOXC9, HOXD1, HOXD11, HOXD13, HOXD4, HOXD9, HP1BP3, HSF1, HSF2, HSF4, ICE1, ICE2, ID1, ID2, ID3, ID4, IGF1R,
IKZF1, IKZF2, IKZF5, IL1B, IL1RN, ILK, ING2, ING5, INO80, INSM2, INTS11, INTS3, IRAK1, IRAK4, IRF1, IRF2, IRF3, IRF4, IRF5, IRF8, IRF9, IRX2, IRX3, IRX5, ISL1,
ISL2, JARID2, JAZF1, JDP2, JMJD1C, JMJD6, JUN, JUNB, JUND, KAT2A, KAT2B, KAT5, KAT7, KAT8, KCMF1, KDM1A, KDM1B, KDM2B, KDM3A, KDM4A, KDM4B, KDM4C, KDM5A, KDM5B, KDM5C,
KDM6B, KLF1, KLF10, KLF11, KLF12, KLF13, KLF15, KLF16, KLF17, KLF3, KLF4, KLF5, KLF6, KLF7, KLF8, KLF9, KMT2A, KMT2B, KMT2D, L3MBTL2, L3MBTL4, LARP7, LCOR, LDB1, LEF1,
LEO1, LHX2, LHX3, LHX4, LHX5, LHX6, LIN9, LMNA, LMNB1, LMO1, LMO2, LMTK3, LMX1B, LOXL1, LRWD1, LYL1, MAF, MAFB, MAFF, MAFG, MAFK, MAML3, MAP1LC3A, MAP2K1, MAPK1,
MAX, MAZ, MBD2, MBD3, MBD3L2, MBD3L2B, MBD3L3, MBD3L4, MBD3L5, MBD4, MBOAT4, MBTD1, MCM3, MCM5, MCM7, MDM2, MECOM, MECP2, MED1, MED12, MEF2A, MEF2B, MEF2C, MEF2D, MEIS1,
MEIS2, MEIS3, MEIS3P1, MEIS3P2, MEN1, MEOX2, MIER1, MITF, MIXL1, MLLT1, MLLT3, MNT, MRE11, MSC, MSX1, MSX2, MTA2, MTA3, MTF1, MXD1, MXD3, MXI1, MYB, MYBL1, MYBL2,
MYCN, MYF5, MYF6, MYH11, MYNN, MYOD1, MYOG, MZF1, NANOG, NANOGP1, NANOGP8, NBN, NCAPG, NCAPG2, NCOA1, NCOA3, NCOR1, NCOR2, NELFA, NELFE, NEUROD1, NEUROD2, NEUROG2, NEUROG3, NFAT5,
NFATC1, NFATC3, NFATC4, NFE2, NFE2L1, NFE2L2, NFE2L3, NFIA, NFIB, NFIC, NFIL3, NFKB1, NFKB2, NFKBIA, NFRKB, NFYA, NFYB, NFYC, NHLH1, NIPBL, NKRF, NKX2-1, NKX2-2, NKX2-3, NKX2-5,
NKX2-8, NKX3-1, NKX6-1, NME1-NME2, NME2, NME2P1, NONO, NOTCH1, NPAT, NR0B2, NR1D1, NR1H2, NR1H3, NR1I2, NR2C2, NR2E3, NR2F1, NR2F2, NR2F6, NR3C1, NR3C2, NR4A1, NR4A2, NR5A2, NRF1,
NSD2, NUP98, OGA, OGT, OLFM2, ORC1, ORC2, OSR2, OTX1, OTX2, OVOL2, OVOL3, PAF1, PALB2, PARP1, PATZ1, PAX2, PAX3, PAX5, PAX6, PAX8, PBX1, PBX2, PBX3, PCF11,
PCGF1, PCGF2, PCGF5, PCGF6, PDX1, PGBD5, PGR, PHF2, PHF20, PHF6, PHF8, PIAS1, PIAS4, PITX1, PITX3, PKNOX1, PLAG1, PLRG1, PMEL, PML, POLB, POLR2B, POLR2H, POLR2M, POLR3A,
POLR3D, POLR3G, POLR3GL, POU2F1, POU2F2, POU3F2, POU5F1, POU5F1B, PPARA, PPARD, PPARG, PPARGC1A, PRDM1, PRDM10, PRDM11, PRDM12, PRDM14, PRDM2, PRDM4, PRDM6, PRDM7, PRDM9, PRKDC, PROX1, PRPF4,
PSIP1, PSMA7, PTPN11, PTTG1, PTTG2, PTTG3P, PYGO2, RAC3, RAD21, RAD51, RAG1, RAG2, RARA, RARG, RB1, RBAK, RBBP4, RBBP5, RBCK1, RBL1, RBL2, RBP2, RBPJ, RCOR1, REL,
RELA, RELB, REPIN1, REST, RFX1, RFX2, RFX5, RFX7, RING1, RLF, RNF2, RORA, RPA1, RPA2, RPE, RPEL1, RUNX1, RUNX1T1, RUNX2, RUNX3, RUVBL1, RXRA, RXRG, RYBP, SALL4,
SAP30, SATB1, SCML2, SCRT1, SCRT2, SETD1A, SETDB1, SETX, SF1, SFMBT1, SFPQ, SGF29, SIN3A, SIRT3, SIRT6, SIX1, SIX2, SIX4, SIX5, SKI, SLC22A2, SMAD1, SMAD2, SMAD3, SMAD4,
SMAD5, SMARCA1, SMARCA2, SMARCA4, SMARCA5, SMARCB1, SMARCC1, SMARCC2, SMARCE1, SMC1A, SMC3, SMC4, SMN1, SMN2, SNAI1, SNAI2, SNAPC1, SNAPC2, SNAPC4, SNAPC5, SND1, SNRNP70, SON, SOX10, SOX11,
SOX13, SOX15, SOX2, SOX3, SOX4, SOX9, SP1, SP140, SP140L, SP2, SP3, SP4, SP7, SPACDR, SPDEF, SPI1, SPIB, SPIN1, SRC, SRCAP, SREBF1, SREBF2, SRF, SRPK1, SRPK2,
SRSF3, SSRP1, SSU72, STAG1, STAG2, STAT1, STAT2, STAT3, STAT4, STAT5A, STAT5B, STAT6, SUMO1, SUMO2, SUPT20H, SUPT5H, SUZ12, SVIL, TAF1, TAF15, TAF1L, TAF3, TAF7, TAL1, TARDBP,
TAT, TBL1X, TBL1XR1, TBL1Y, TBP, TBX21, TBX3, TBX5, TBXT, TCF12, TCF21, TCF4, TCF7, TCF7L1, TCF7L2, TCFL5, TDRD3, TEAD1, TEAD2, TEAD4, TERF1, TERF2, TERT, TET2, TET3,
TFAM, TFAP2A, TFAP2C, TFAP4, TFCP2, TFDP1, TFDP2, TFDP3, TFE3, TFEB, TGIF1, TGIF2, THAP1, THAP11, THAP4, TIAM1, TLE3, TLX1, TOE1, TOP1, TOP2B, TOX4, TP53, TP63, TP73,
TRAF7, TRIM24, TRIM25, TRIM28, TRPS1, TRRAP, TSHZ1, TTF1, TTF2, UBE2I, UBP1, UBTF, UHRF2, USF1, USF2, USP49, USP7, VDR, VEZF1, WDHD1, WDR5, WIZ, WRNIP1, WT1, WWTR1,
XBP1, XRCC4, XRN2, YAP1, YBX1, YBX3, YY1, ZBED4, ZBTB1, ZBTB10, ZBTB11, ZBTB12, ZBTB14, ZBTB16, ZBTB17, ZBTB18, ZBTB2, ZBTB26, ZBTB33, ZBTB39, ZBTB4, ZBTB40, ZBTB42, ZBTB48, ZBTB49,
ZBTB6, ZBTB7A, ZBTB7B, ZBTB8A, ZC3H11A, ZC3H11B, ZC3H8, ZEB1, ZEB2, ZFAT, ZFHX3, ZFP1, ZFP14, ZFP2, ZFP28, ZFP3, ZFP37, ZFP41, ZFP42, ZFP57, ZFP64, ZFP69, ZFP82, ZFP90, ZFX,
ZIC2, ZIK1, ZKSCAN1, ZKSCAN2, ZKSCAN3, ZKSCAN4, ZKSCAN5, ZKSCAN8, ZMIZ1, ZMYM3, ZMYND11, ZMYND8, ZNF117, ZNF12, ZNF124, ZNF136, ZNF143, ZNF146, ZNF169, ZNF18, ZNF180, ZNF182, ZNF184, ZNF189, ZNF2,
ZNF202, ZNF205, ZNF207, ZNF212, ZNF217, ZNF22, ZNF235, ZNF236, ZNF239, ZNF24, ZNF248, ZNF25, ZNF250, ZNF260, ZNF263, ZNF266, ZNF267, ZNF274, ZNF280D, ZNF281, ZNF282, ZNF287, ZNF292, ZNF3, ZNF317,
ZNF318, ZNF322, ZNF324, ZNF324B, ZNF329, ZNF333, ZNF334, ZNF335, ZNF341, ZNF346, ZNF35, ZNF354A, ZNF354B, ZNF354C, ZNF362, ZNF366, ZNF382, ZNF383, ZNF384, ZNF394, ZNF395, ZNF398, ZNF407, ZNF410, ZNF414,
ZNF423, ZNF431, ZNF436, ZNF438, ZNF445, ZNF449, ZNF45, ZNF454, ZNF467, ZNF48, ZNF483, ZNF486, ZNF488, ZNF490, ZNF496, ZNF506, ZNF512, ZNF513, ZNF516, ZNF518A, ZNF557, ZNF558, ZNF561, ZNF562, ZNF566,
ZNF574, ZNF580, ZNF582, ZNF585A, ZNF585B, ZNF592, ZNF595, ZNF597, ZNF605, ZNF607, ZNF618, ZNF623, ZNF639, ZNF641, ZNF644, ZNF654, ZNF664, ZNF667, ZNF670, ZNF679, ZNF687, ZNF692, ZNF697, ZNF7, ZNF706,
ZNF707, ZNF708, ZNF711, ZNF716, ZNF718, ZNF722, ZNF726, ZNF728, ZNF732, ZNF735, ZNF740, ZNF750, ZNF76, ZNF764, ZNF768, ZNF770, ZNF777, ZNF780A, ZNF784, ZNF786, ZNF790, ZNF791, ZNF8, ZNF800, ZNF836,
ZNF841, ZNF846, ZNF878, ZNF879, ZNF880, ZNF90, ZSCAN2, ZSCAN20, ZSCAN22, ZSCAN29, ZSCAN5A, ZSCAN5B, ZSCAN5C, ZSCAN5DP, ZXDA, ZXDB, ZXDC, ZZZ3

Study: PMC8266679
